Organism: Homo sapiens
Source: Enrichr library MAGMA Drugs and Diseases
Set type: genes mapped to variants associated with a trait
Resource: https://github.com/nybell/drugsets/tree/main/DATA/GENESETS

Genes (36):
OASL, SCARB1, IMPDH1, IL18, FTO, HLA-B, CYP2R1, MICB, VWF, ITPA, IMPDH2, ENPP1, ADK, VDR, EGFR, CYP27B1, CXCL8, IL6, SLC29A1, CST3, SLC6A4, VIP, ANGPT2, RORC, HLA-C,
ALDH1A1, MMP1, TP53, IFNL3, BCL2, NT5C2, IFNL4, KRT18, LDLR, SLC28A2, HLA-A

Gene set: Ribavirin
